Organism: Xenopus laevis
Source: Gene Ontology annotations
Aspect: biological process
Evidence codes: IEA electronic annotation

Genes annotated directly: acts upstream of or within, IEA (4):
acd.S, stn1.S, tinf2.L, acd.L

Further genes annotated to more specific terms (4):
- terf2.L (telomeric repeat binding factor 2 L homeolog)
- terf2.S (telomeric repeat binding factor 2 S homeolog)
- dclre1b.L (DNA cross-link repair 1B L homeolog)
- nbn.L (nibrin L homeolog)

GO term: telomere capping
A process in which telomeres are protected from degradation and fusion, thereby ensuring chromosome stability by protecting the ends from both degradation and from being recognized as damaged DNA. May be mediated by specific single- or double-stranded telomeric DNA binding proteins.
Identifier: GO:0016233
Synonyms: telomere end protection
Parent terms: is a telomere maintenance
Child terms with annotated genes: protection from non-homologous end joining at telomere (4)
